Phenotype: Long clavicle
Species: Homo sapiens
Database: Human Phenotype Ontology gene annotations
Description: Increased length of the clavicles.
Identifier: HP:0000890
Synonyms: Elongated clavicles; Long clavicles; Long collarbone
Parent terms: is a Abnormal clavicle morphology

Genes with this phenotype in their diseases (15):
- CHRNG (cholinergic receptor nicotinic gamma subunit): autosomal recessive multiple pterygium syndrome (OMIM:265000)
- COL11A1 (collagen type XI alpha 1 chain): fibrochondrogenesis 1 (OMIM:228520)
- CSPP1 (centrosome and spindle pole associated protein 1): Joubert syndrome with Jeune asphyxiating thoracic dystrophy (ORPHA:397715, occasional)
- DLK1 (delta like non-canonical Notch ligand 1): Kagami-Ogata syndrome due to paternal uniparental disomy of chromosome 14 (ORPHA:96334, occasional)
- FLNB (filamin B): atelosteogenesis type I (OMIM:108720, 1/1)
- HPGD (15-hydroxyprostaglandin dehydrogenase): hypertrophic osteoarthropathy, primary, autosomal recessive, 1 (OMIM:259100)
- KIAA0586 (KIAA0586): Joubert syndrome with Jeune asphyxiating thoracic dystrophy (ORPHA:397715, occasional)
- LBR (lamin B receptor): Greenberg dysplasia (OMIM:215140, 1/1)
- MEG3 (maternally expressed 3): Kagami-Ogata syndrome due to paternal uniparental disomy of chromosome 14 (ORPHA:96334, occasional)
- PCNT (pericentrin): microcephalic osteodysplastic primordial dwarfism type II (OMIM:210720, occasional)
- RNU4ATAC (RNA, U4atac small nuclear): microcephalic osteodysplastic primordial dwarfism type I (OMIM:210710)
- RTL1 (retrotransposon Gag like 1): Kagami-Ogata syndrome due to paternal uniparental disomy of chromosome 14 (ORPHA:96334, occasional)
- SETBP1 (SET binding protein 1): Schinzel-Giedion midface retraction syndrome (OMIM:269150)
- TBCE (tubulin folding cofactor E): autosomal recessive Kenny-Caffey syndrome (OMIM:244460)
- TBX15 (T-box transcription factor 15): pelviscapular dysplasia (OMIM:260660)
